Organism: Homo sapiens
Source: miEAA, miRPathDB GO Biological process mature

microRNAs (3):
hsa-miR-152-3p, hsa-miR-205-5p, hsa-miR-29a-3p

microRNA set: mesodermal cell fate commitment
